cancer
Homo sapiens, Harmonizome dataset DISEASES Curated Gene-Disease Association Evidence Scores

A malignant neoplasm in which new abnormal tissue grow by excessive cellular division and proliferation more rapidly than normal and continues to grow after the stimuli that initiated the new growth cease. (Experimental Factor Ontology, EFO_0000311)

Set type: disease
Association: gene-disease associations by integrating evidence from manual literature curation
Measurement: association by literature curation

Genes (326):
CDC73 RPS6KA2 MLLT3 TPM3 FOXP1 FGFR3 MERTK AXIN1 HOPX AFF1 KIF1B AURKA WWTR1 FGR AGR2 NSD3 MCF2 GLI1 FCGR2B ZBTB16 TBXT LIMD1 PIK3CA WWOX WT1
STK11 PTTG1 PBX1 ZDHHC17 GNAS ARHGEF12 MLLT6 NSD1 MYH11 MAFB HRAS PARK7 CALR FOXO1 PAX3 CBL RUNX1 APC ING4 WDR11 RASSF1 SIRT4 BCAS4 UFL1 ETS2
MYCN FRAT1 FLI1 JAK2 ARHGEF5 ENTPD5 DOCK4 IDH2 PRCC FAM3C RAB8B DAB2IP MECOM IDH1 BRIP1 ELF4 TET2 DEK SSX1 OLIG2 TXNIP SEC31A MCF2L MET CDKN2A
GAS7 CHEK2 FER BRCC3 WNT3 ROS1 MYB PATZ1 TCTA SALL4 PRKCD MTCP1 MAS1 NR4A3 MCC HMGA2 PML ETV1 PICALM MAP3K8 SPECC1 SRC FLT3 FGF4 USP4
DAB2 KCTD11 FUS RASSF5 CSF1R SDHC YAP1 DMBT1 VHL RHOA MRTFA BCAS3 PDGFD BRMS1 CMC4 MAF POU2AF1 FOXO4 WNT1 AGAP2 KMT2A ETS1 TFPT LMO1 NRAS
MDM2 PDGFB ALK FOS TAL1 SS18 CCDC6 XAF1 RNF213 TAF15 FSTL3 ZMYND11 AKT1 KRAS NET1 THPO NSD2 RASA1 PDGFRA LETMD1 PIM1 BRI3BP NTRK1 CDKN1B RARA
JAZF1 LITAF BARD1 BCL3 BRCA1 LYL1 HYCC1 EVI2B HLF EPS15 SDHD TCL1A PHOX2B CCNL1 NFKB2 TBC1D3 TRIM24 VAV1 STYK1 GMPS ZNF521 RAD50 AFF4 EGFR ZFYVE19
BCL2 ERBB2 ABL1 FYN REL BUB1B KIT BMI1 FGF6 LCK DNAJC27 ATM ERG MOS RARB GFI1B TP53 FRK TRIM27 ZBTB7C URI1 TFE3 TNFRSF17 MLLT10 DIRAS3
IRF1 MLLT1 CREB3L2 RAF1 FES SET BCL6 TCF3 BRAF TBC1D3B DDX6 RUNX1T1 PTTG3P PRKCI FOXO3 KDSR NPM1 NEURL1 CDT1 ELAC2 RB1 EWSR1 FYRD1 HIC1 FGFR2
PHB1 ETV6 SDHB KAT6A CHD5 NCKIPSD CYLD BRCA2 DCC NCOA4 MXI1 PALB2 PTEN TFG PLAG1 ASPSCR1 PAF1 CCN4 PDGFRB PIM3 NKX3-1 CBFB RAD51 NUP214 ZNF320
MLLT11 ATF1 YES1 AKIP1 TOP1 NBN AKT2 LYN NF2 BCR TAL2 RBM15 TP73 DCUN1D1 TPR HOXA9 AXL CCND1 ARAF AFDN BTG1 PAX7 EPHB2 CRK SH3GL1
SKI TLX1 FGF3 ARHGAP26 CDH1 EVI2A NCOA1 DDIT3 USP6 CSNK2A1 SPI1 PCM1 TSC1 LMO2 MAFA RRAS2 MDS2 ECT2 ELL LHX4 PDCD4 PIM2 ETV4 SSX2B NDRG2
FGF5 IL2 AKAP13 BCL9 SDHA LGR6 RET SSX2 FEV ASXL2 ING1 PRKCA CTCF STIL TBC1D3F AR TSC2 PAX5 BRD7 CARS1 SUZ12 HCK JUN RAB8A MYC
MPL
